# negative regulation of actin nucleation

Organism: Drosophila melanogaster
Source: Gene Ontology annotations
Aspect: biological process
Evidence codes: IDA direct assay; IMP mutant phenotype

Any process that stops, prevents, or reduces the frequency, rate or extent of actin nucleation, the initial step in the formation of an actin filament in which actin monomers combine to form a new filament.

Genes annotated directly (2):
- Cip4 (Cdc42-interacting protein 4): involved in, IDA PMID:23424199
- gish (gilgamesh): involved in, IMP PMID:22391037

Further genes annotated to more specific terms (2):
- flr (flare)
- GMF (Glia maturation factor)

Identifier: GO:0051126
Synonyms: down regulation of actin nucleation; down-regulation of actin nucleation; downregulation of actin nucleation
Parent terms: is a regulation of actin nucleation; is a negative regulation of cytoskeleton organization; is a negative regulation of supramolecular fiber organization
Regulates: negatively regulates actin nucleation
Child terms with annotated genes: negative regulation of Arp2/3 complex-mediated actin nucleation (2)
